Organism: Homo sapiens
Source: Enrichr library Rummagene kinases
Set type: gene sets mined from supplementary tables of open-access papers
Resource: https://rummagene.com/

Genes (58):
WNT7A, NT5E, FGFR2, IFNA13, NT5C1A, HLA-DRB1, PRICKLE2, OR1A1, SH3GLB2, IFNA1, ACTG1, FGF18, IFNA4, RAC3, IFNA2, HLA-DRB5, LAT, TUBB6, OR1A2, INHBA, MAPK3, B2M, CSK, CAV1, LEPR,
PLCG1, ITCH, PRKACB, CLDN8, SDHD, YWHAQ, RPL7, PTPRF, HLA-DRB3, RPS6KA4, IFNA5, IFNA10, SMAD2, IFNA6, HLA-DRB4, SOS1, PIK3CB, IFNA14, SLC25A31, CD68, SNRPF, PRKCD, IFNA16, CCNE1, IFNA7,
PIK3R2, IFNA21, IFNA8, IFNA17, UQCRC1, BIRC2, H2BW1, GRB2

Gene set: PMC10119310-41598 2023 33059 MOESM4 ESM.xlsx-KEGG-geneset-PIK3CA PIK3CA
Study: PMC10119310
